Amyotrophic neuralgia
Homo sapiens, Enrichr library Jensen DISEASES

Set type: genes associated with a disease
Resource: http://diseases.jensenlab.org/

Genes (11):
- AANAT (aralkylamine N-acetyltransferase)
- GJB1 (gap junction protein beta 1)
- KIF1B (kinesin family member 1B)
- MPZ (myelin protein zero)
- PRX (periaxin)
- RTKN (rhotekin)
- SEPTIN11 (septin 11)
- SEPTIN14 (septin 14)
- SEPTIN7 (septin 7)
- SH3TC2 (SH3 domain and tetratricopeptide repeats 2)
- SRSF2 (serine and arginine rich splicing factor 2)
